PCYT1B
Homo sapiens, miEAA, NPInter mature

microRNAs (2):
- hsa-miR-4261
- hsa-miR-7-2-3p
